Organism: Homo sapiens
Source: ChEA3, ARCHS4 co-expression library
Content: the 300 genes whose expression follows the factor's most closely across public RNA-seq samples

Co-expressed genes (300):
DPRXP7, ANKRD18EP, IGKV1OR-3, VN1R88P, WASHC5, THRB, ZNF217, MAT2A, ARL2BPP5, RBM12B, CSDE1, ATAD2, SPTSSB, SLC5A4, TRIM37, BRIP1, USP32, RBMY2AP, MTND4P24, VN1R67P, RPS6KB1, TUBB4BP5, NCOA3, APPBP2, CLTC,
SMARCD2, TMEM64, NOP56P3, PTBP3, SHH, ZNF146, RPS6KA6, LRPPRC, HEATR6, BZW1, EIF4EBP3, HNRNPD, TOP2A, BCAS3, NOP56P1, XPO1, SMIM9, TMPO, FUT8, INPP5B, KRT8, PSMD6, ZHX1, CAPNS2, ATXN7,
NRAS, ANKRD20A9P, CRNKL1, EIF4B, EIF3E, RBMY2CP, RBMY2DP, RBMY2BP, DIS3L2P1, GRHL2, CNOT1, SLC39A6, UBR5, PDAP1, MAP3K14, CSE1L, ZNF484, MCTS2, ANAPC1, COG5, MTATP6P9, RNF223, SF3B3, RPLP0, TUBB4BP1,
MYO5C, MED13, NOP56, FOXA1, AGPS, NBN, MSH6, XBP1, BAZ1B, TMEM123, ERI1, ZNF782, OR2U2P, RPL23AP71, IFNL1, HIPK1, LRRC37A17P, DAZL, CACYBPP1, RAD21, PITPNC1, GTF2I, RPL4, CYCSP23, GMPS,
NUDT21, STK36, ZNF260, LRBA, DSCC1, DDX6, EEF1G, PPM1D, TRA2B, MTND1P30, VN1R87P, SRSF1, PRMT6, TRPM7, CDH1, HNRNPDP1, SELENOI, NMD3, CBX2, CERS2, STARD10, PRPF6, RAD23B, CEP152, INO80B,
SLC25A43, KRT18, GATA3, N4BP3, DERL1, TRIM33, RPL23AP76, INO80E, HNRNPA3P11, CCDC87, KRT80, ZNF654, RBL1, TMBIM4, GSE1, ARMC1, TRBV10-3, RPL6P21, ESR1, TIRAP, NAA50, CCDC117, SACK1B, CTAGE6, UBE3C,
DHX40, SCAF8, RCC2, CFAP206, TRAV1-2, WDR7, TYW2, XRCC5, DARS2, SLC25A24, RACGAP1, TLK2, HNRNPF, ERMP1, ARFGEF2, H2AC21, SLC37A1, MAVS, HENMT1, EIF3H, ESRP1, CDK6, TSKS, NUFIP2, ESRP2,
SNX5, CCT4, RTL8C, RPS3, ARHGAP11A, SUPT16H, BMP7, INTS2, NUP153, BRI3, AHCY, SLC2A12, MYB, DHX9, SLC38A1, RTBDN, HASPIN, EIF3C, POLR3GL, TUBB4BP4, CDCA5, PUS7, TEX2, GCSAM, PRKDC,
ALMS1, TTC39A, SP1, TOPBP1, FANCI, IMPDH2, SOCS4, TMEM217, LMNB1, FANCG, OR6S1, MYO16, PELP1, DCLRE1B, FAM91A1, MGA, KIF24, BEND4, H3C6, WDHD1, TTC24, NSUN4, MYBL2, TPT1, NUS1,
GFRA1, CCDC116, MAN2A1, G3BP1, DUXAP9, RPL7A, CCDC63, ZNF107, SMC4, NUP155, PPP4R3B, MTG2, ELMOD2, BUB1B, ZDHHC20, CHMP4C, CANX, HMMR, RMND5A, MGST3, NUDT12, IPO11, SP3, PGAM1P7, TPX2,
GIGYF2, KIF11, ZNF638, MAPK6, RPS4XP15, HLA-F, TDRD15, DHX58, QSER1, SCAPER, SLC2A3P4, ATMIN, CMTR2, CCT3, MTFR1, UQCR11, MTCO1P5, LLGL2, PDS5A, ZNF367, GREB1, TRAV31, CAND1, RPL12, TBC1D26,
RPN1, NCAPG2, DHX15, H3C8, SMKR1, CBX3, RPL6P5, CDCA2, INTS8, ADGRG6, SPATA3, NUP210, SMG8, CTAGE1, BLTP2, MAST4, AKAP1, SSTR5, ERBB3, RCCD1, CHD9, UBE2Z, CEP192, DHRS2, TTK

Transcription factor: ZNF572 (zinc finger protein 572)
